Set: PMC3564262-msb201274-s2.xls-Fig1 Changed Genes RNAPII-up 4 24H
Species: Homo sapiens
Database: Enrichr library Rummagene signatures
Study: PMC3564262
Set type: gene sets mined from supplementary tables of open-access papers
Resource: https://rummagene.com/

Labelled up (176):
ABCA4, ABHD11, ABHD3, ACP3, AGO4, ANGPTL1, APOBEC3B, APOBEC3D, APOBEC3F, APOBEC3G, APOBEC3H, APOO, ARHGAP1, ARHGAP29, ARHGEF12, ARHGEF3, ARID5B, ASB7, ATG14, ATOSA, ATP8A1, ATXN1, B4GALNT3, BACH1, BCL6,
BCR, BDNF, BNIP5, CBLB, CCDC34, CCL20, CCNG2, CD177, CDC14A, CFTR, CHAD, CITED2, CLTB, CNTD1, CRIPT, CTDSP2, CTDSPL, CTRB1, CTRB2, CYSTM1, DDAH1, DDI2, DOCK8, DPYSL2, DSP,
DUSP18, DUSP5, DYNLRB1, ERBB3, ESR2, ETHE1, FBLN1, FBXO30, FBXO32, FEM1C, FOXP1, FRMD8, FRMD8P1, FXYD3, GADD45B, GALR1, GDA, GLCCI1, GLUD1, GLUD2, H3C13, H3C14, H3C15, HNF1A, HNMT,
HOXC8, HSPA1L, HSPA2, IGF1R, IRS1, IRS2, ITGB8, JAK1, KCTD21, KIAA0040, KLF3, KLF5, KLF6, KLHL23, KLK10, KRT19, LFNG, LGI4, LGR4, LGR5, LIPH, LITAF, LSM4, MAGI1, MAT2B,
MBTPS1, MIGA1, MIPEP, MXI1, MXRA7, NEBL, NEDD4L, NR1H3, NXPE2, OPTN, OR51B2, OR9I1, PCMTD1, PDZK1IP1, PISD, PLAAT3, PLCG2, PMAIP1, PPP1R11, PRR15, PRR5L, QRICH2, RAB25, RAB37, RAB40A,
RAB40AL, RAB40B, RAB43, RALGPS2, RARG, RASAL1, RERE, RETREG1, RICTOR, RIOK3, S100A6, SAT1, SCARA3, SCARF1, SDR39U1, SELENOP, SESN3, SFRP5, SHLD1, SLC1A1, SLC27A4, SLC39A2, SLC43A2, SLC6A8, SLC7A8,
SMPDL3A, SNAP23, SPATA24, SPINT1, SPRR2A, SPRR2B, SPRR2D, SPRR2E, SPRR2F, SPRR2G, SRP14, STAG3, TAS2R16, TCF12, TCP11L2, TDP2, TFPI, TGFBR2, TNFAIP8, TNS4, TOR1AIP2, TRAK2, UBE2D1, WIPI2, WNT16,
ZNF830
